Organism: Homo sapiens
Source: Enrichr library Virus-Host PPI P-HIPSTer 2020
Set type: human proteins that interact, or are predicted to interact, with a virus or viral protein
Resource: http://phipster.org/

Genes (10):
GRB2 SFN SRC STAT1 YWHAB YWHAE YWHAG YWHAH YWHAQ YWHAZ

Set: Echovirus 9 strain Barty 2A
